Organism: Xenopus laevis
Source: Gene Ontology annotations
Aspect: biological process
Evidence codes: IMP mutant phenotype; IPI physical interaction; ISS sequence or structural similarity

Genes annotated directly (4):
- axin2l.L (axin 2 like L homeolog): acts upstream of or within, IPI with dvl2.L PMID:10688669
- nodal2.L (nodal homolog 2 L homeolog): acts upstream of or within, IMP PMID:16193491
- sox17a.L (SRY-box 17 alpha L homeolog): involved in, IPI (has input Xenbase:XB-GENE-17343554; has input hnf1b.L; has input foxa1.L; has input nodal1.L) PMID:32894225
- tmem237.L (transmembrane protein 237 L homeolog): acts upstream of or within, ISS

Further genes annotated to more specific terms (97):
- nkd1.L (naked cuticle homolog 1 L homeolog)
- sdhaf2.S (succinate dehydrogenase complex assembly factor 2 S homeolog)
- ctnnbip1.L (catenin beta interacting protein 1 L homeolog)
- fgf9.S (fibroblast growth factor 9 S homeolog)
- mdfic.S (MyoD family inhibitor domain containing S homeolog)
- trabd2b.S (Trab domain containing 2B S homeolog)
- hwa.L (huluwa L homeolog)
- znrf3.L (zinc and ring finger 3 L homeolog)
- dact1.L (dishevelled-binding antagonist of beta-catenin 1 L homeolog)
- wt1.L (WT1 transcription factor L homeolog)
- gsk3b.L (glycogen synthase kinase 3 beta L homeolog)
- znf703.S (zinc finger protein 703 S homeolog)
- axin2l.S (axin 2 like S homeolog)
- znrf3.S (zinc and ring finger 3 S homeolog)
- rspo3.L (R-spondin 3 L homeolog)
- rspo1.S (R-spondin 1 S homeolog)
- bambi.L (BMP and activin membrane-bound inhibitor L homeolog)
- lzts2.S (leucine zipper, putative tumor suppressor 2 S homeolog)
- axin1.L (axin 1 L homeolog)
- sox18.S (SRY-box 18 S homeolog)
- dkk3.S
- zbtb33.S (zinc finger and BTB domain containing 33 S homeolog)
- wt1.S (WT1 transcription factor S homeolog)
- zeb2.S (zinc finger E-box binding homeobox 2 S homeolog)
- cdk14.L (cyclin-dependent kinase 14 L homeolog)
- sfrp5.L (secreted frizzled-related protein 5 L homeolog)
- edil3.L (EGF like repeats and discoidin domains 3 L homeolog)
- wnt11.S (Wnt family member 11 S homeolog)
- sulf2.S (sulfatase 2 S homeolog)
- rnf146.S (ring finger protein 146 S homeolog)
- chd8.S (chromodomain helicase DNA binding protein 8 S homeolog)
- dkk1.L
- frzb.S (frizzled related protein S homeolog)
- wls.S (wntless Wnt ligand secretion mediator S homeolog)
- axin2.S (axin 2 S homeolog)
- sulf2.L (sulfatase 2 L homeolog)
- c1h12orf43.L (chromosome 1 C12orf43 homolog L homeolog)
- psen1.L (presenilin 1 L homeolog)
- sulf1.S (sulfatase 1 S homeolog)
- apc.L (adenomatous polyposis coli L homeolog)
- dkk2.S
- spef1.S (sperm flagellar 1 S homeolog)
- dkk1.S
- sfrp2.S (secreted frizzled-related protein 2 S homeolog)
- gskip.L (GSK3B interacting protein L homeolog)
- axin2.L (axin 2 L homeolog)
- chd8.L (chromodomain helicase DNA binding protein 8 L homeolog)
- lgr4.S (leucine-rich repeat containing G protein-coupled receptor 4 S homeolog)
- vangl2.L (VANGL planar cell polarity protein 2 L homeolog)
- rnf14.4.L (ring finger protein 14 gene 4 L homeolog)
- xiap.L (X-linked inhibitor of apoptosis L homeolog)
- sox17b.S (SRY (sex determining region Y)-box 17 beta, gene 1 S homeolog)
- apc2.L (adenomatosis polyposis coli 2 L homeolog)
- zic1.S (Zic family zinc finger 1 S homeolog)
- zranb1.L (zinc finger RANBP2-type containing 1 L homeolog)
- rnf14.5.S (ring finger protein 14 gene 5 S homeolog)
- rnf43.L (ring finger protein 43 L homeolog)
- amer2.S (APC membrane recruitment protein 2 S homeolog)
- trabd2b.L (Trab domain containing 2B L homeolog)
- notum.S (notum, palmitoleoyl-protein carboxylesterase S homeolog)
- dkk2.L
- bighead.L (wnt agonist XB5848002 L homeolog)
- sdhaf2.L (succinate dehydrogenase complex assembly factor 2 L homeolog)
- hhex.L (hematopoietically expressed homeobox L homeolog)
- rnf14.L (ring finger protein 14 gene 1 L homeolog)
- nxn.S (nucleoredoxin S homeolog)
- axin1.S (axin 1 S homeolog)
- wnt11b.L (wingless-type MMTV integration site family, member 11B L homeolog)
- cer1.S (cerberus 1, DAN family BMP antagonist S homeolog)
- nphp3.L (nephronophthisis 3 (adolescent) L homeolog)
- apcdd1l.S (adenomatosis polyposis coli down-regulated 1-like S homeolog)
- fgf8.L (fibroblast growth factor 8 L homeolog)
- rnf43.S (ring finger protein 43 S homeolog)
- lgr5.L (leucine-rich repeat containing G protein-coupled receptor 5 L homeolog)
- wnt5b.S (Wnt family member 5B S homeolog)
- apc.S (adenomatous polyposis coli S homeolog)
- lzts2.L (leucine zipper, putative tumor suppressor 2 L homeolog)
- sulf1.L (sulfatase 1 L homeolog)
- sox7.L (SRY-box 7 L homeolog)
- bambi.S (BMP and activin membrane-bound inhibitor S homeolog)
- znf703.L (zinc finger protein 703 L homeolog)
- sox9.S (SRY-box 9 S homeolog)
- sox3.S (SRY-box 3 S homeolog)
- wls.L (wntless Wnt ligand secretion mediator L homeolog)
- lmbr1l.L (limb development membrane protein 1-like L homeolog)
- rnf14.5.L (1.L)
- apcdd1.L (adenomatosis polyposis coli down-regulated 1 L homeolog)
- apcdd1.S (adenomatosis polyposis coli down-regulated 1 S homeolog)
- zranb1.S (zinc finger RANBP2-type containing 1 S homeolog)
- notum.L (notum, palmitoleoyl-protein carboxylesterase L homeolog)
- vangl2.S (VANGL planar cell polarity protein 2 S homeolog)
- ctnnbip1.S (catenin beta interacting protein 1 S homeolog)
- usp8.L (ubiquitin specific peptidase 8 L homeolog)
- rspo1.L (R-spondin 1 L homeolog)
- frzb.L (frizzled related protein L homeolog)
- nphp4.2.L (nephronophthisis 4, gene 2 L homeolog)
- mak.L (male germ cell associated kinase L homeolog)

GO term: regulation of Wnt signaling pathway
Any process that modulates the frequency, rate or extent of the activity of the Wnt signal transduction pathway.
Identifier: GO:0030111
Synonyms: regulation of frizzled signaling pathway; regulation of frizzled signalling pathway; regulation of Wnt receptor signaling pathway; regulation of Wnt receptor signalling pathway; regulation of Wnt-activated signaling pathway
Parent terms: is a regulation of signal transduction
Regulates: regulates Wnt signaling pathway
Child terms with annotated genes: positive regulation of Wnt signaling pathway (25); negative regulation of Wnt signaling pathway (66); regulation of canonical Wnt signaling pathway (47); regulation of non-canonical Wnt signaling pathway (7)
